STAT2 K562 HG19
Homo sapiens, ChEA3, ENCODE ChIP-seq library

Content: genes bound by the factor in one ENCODE ChIP-seq experiment

Putative targets (253):
ABCB8, ABCD1, ACAA1, ADAMTS3, ADAMTS6, ADPRS, AIM2, AKT2, ANKFY1, ANKRD45, APOL1, APOL2, APOL6, ARHGAP11B, ARL5B, ARRDC4, ATP13A1, AZI2, B2M, BAG1, BAK1, BATF2, BAZ1A, BLZF1, BRCA2,
BST2, BUB1, CBX3, CCDC9, CD274, CD33, CD68, CDK17, CHMP5, CMPK2, CMTR1, CNP, CRKL, CSF1, CUTA, CWF19L1, DCLRE1C, DCP1A, DDX3X, DDX60, DDX60L, DGCR8, DGKE, DHX15, DHX58,
DNAJA1, DTX3L, EARS2, ECE1, EHD4, EIF2AK2, ENY2, EPSTI1, EXOSC9, FAM20B, FBXO36, FOXP1, GCLM, GMPR, GNB4, GNG5, GSDMB, GSTK1, GTF2E2, GTPBP2, HELZ2, HEMGN, HEMK2, HERC5, HERC6,
HEXD, HIRA, HLA-E, HNRNPA2B1, HNRNPD, HNRNPR, HSPA1L, ICAM1, IFI16, IFI27, IFI35, IFI44L, IFI6, IFIH1, IFIT1, IFIT2, IFIT3, IFIT5, IFITM1, IFITM2, IFITM3, IL23A, IRF1, IRF2, IRF7,
IRF9, ISG15, ISG20, KCTD14, KIF2A, KLHL6, KMT2E, KMT2E-AS1, LAP3, LGALS3BP, LGALS9, LINC00921, LNPEP, MAD2L1BP, MAGOHB, MAK, MDC1, MED16, MIR1205, MIR17, MIR17HG, MIR18A, MIR19A, MIR19B1, MIR20A,
MIR4529, MIR4738, MIR641, MIR92A1, MIR92B, MOV10, MRPL40, MT2A, MUC1, MX1, MX2, MYD88, N4BP1, NADK, NAMPT, NAPA, NBN, NCOA7, NKAIN1, NME7, NMI, NUDCD1, OAS1, OAS2, OAS3,
OASL, OGFR, ORC1, PARP10, PARP12, PARP14, PARP9, PGAM1, PHF11, PI4K2B, PLSCR1, PML, PNPT1, PNRC2, POLR1B, POU3F2, PPP2R2A, PRAME, PRKCE, PRPF38A, PSMA3, PSMA6, RANBP1, RBBP6, RBCK1,
RBM43, RFC2, RHOBTB3, RIGI, RNU11, RSAD2, RTP4, SAMD9, SAMD9L, SAMHD1, SAP130, SCAMP1, SCN9A, SCYL3, SEMA4B, SLC23A1, SLC25A44, SLFN12, SLFN5, SMARCA5, SNORA67, SNORD12, SNORD12B, SNORD12C, SNORD48,
SNORD52, SOCS1, SP100, SP110, SP140L, SSBP1, SSR1, STARD5, STAT1, STAT2, STAT3, STX16, STX16-NPEPL1, SYNGAP1, TDRD7, TENT5A, TMEM140, TMEM62, TMPO, TNFSF10, TOMM22, TOMM7, TOR1AIP1, TRIM14, TRIM21,
TRIM22, TRIM25, TRIM38, TRIM5, TRIM56, TRIP12, TRMT2A, TXNIP, UBA7, UBE2L6, UBFD1, UBR1, UNC93B1, UNK, USF1, USP18, WARS1, WBP4, WDR25, XAF1, XRN1, YDJC, ZC3HAV1, ZFAS1, ZMYND8,
ZNF107, ZNFX1, ZSCAN31
